Organism: Mus musculus
Source: miEAA, miRTarBase mature

microRNAs (1):
mmu-miR-126a-3p

microRNA set: Pik3r2
